Organism: Rattus norvegicus
Source: Rat Genome Database disease ontology annotations
Evidence codes: ISO sequence orthology

Genes annotated directly (2):
- Ripk3 (receptor-interacting serine-threonine kinase 3): ameliorates, ISO PMID:32265853
- Camk2n1 (calcium/calmodulin-dependent protein kinase II inhibitor 1): ISO PMID:17010311

Disease: Japanese encephalitis
A viral infectious disease that results in infection located in brain, has material basis in Japanese encephalitis virus (Orthoflavivirus japonicum), which is transmitted by Culex tritaeniorhynchus mosquito bite. The infection has symptom headache, has symptom high fever, has symptom neck stiffness, has symptom stupor, has symptom disorientation, has symptom coma, has symptom tremors, has symptom convulsions, and has symptom spastic paralysis.
Identifier: DOID:10844
Synonyms: Japanese B Encephalitis; Japanese B Viral Encephalitis
Parent terms: is a Flavivirus Infections; is a Arbovirus Encephalitis
